Organism: Drosophila melanogaster
Source: FlyEnrichr library GO Biological Process GeneRIF Predicted zscore
Set type: genes predicted for the term from their co-expression with genes already linked to it

Genes (58):
Ada3, amx, aph-1, Arp3, Art1, atms, beta4GalNAcTB, boca, Catsup, Ccdc56, Cdk5, cN-IIIB, CSN6, CycC, DCTN2-p50, dUTPase, eca, eIF3e, FRG1, Gos28, grau, HDAC3, HP1c, Hus1-like, JMJD6,
kri, loj, M1BP, mago, Mocs2B, MRG15, mTerf3, mTTF, Nf-YB, O-fut1, p115, Papst2, parvin, pch2, Pgam5, Psf1, Psf2, Psn, r2d2, Sce, SkpA, Snap29, Snr1, spn-A, stck,
strat, Su(fu), TFAM, Torsin, tsr, Uba3, Wdr82, wol

Gene list: protein glycosylation in endoplasmic reticulum (GO:0033577)
